# chronological lifespan: decreased (4-hydroxy-TEMPO)

Organism: Saccharomyces cerevisiae S288C
Source: Saccharomyces Genome Database phenotype annotations

Genes whose perturbation gives this phenotype (3):
- YAP1 (DNA-binding transcription factor YAP1): null, classical genetics, viability is reduced to ~20% at 35 days in the null mutant treated with 20 mM 4-hydroxy-TEMPO, a nit PMID:41599424
- SOD2 (superoxide dismutase SOD2): null, classical genetics, no statistically significant impact on the survival of the null mutant in post-mitotic cells treated PMID:41599424
- SOD1 (superoxide dismutase SOD1): null, classical genetics, 90% loss of viability by day 7 in the null mutant treated with 5 mM 4-hydroxy-TEMPO, a nitroxide rad PMID:41599424

Parent terms: is a chronological lifespan: decreased
